Premature osteoarthritis
Homo sapiens, Human Phenotype Ontology gene annotations

Identifier: HP:0003088
Synonyms: Premature arthritis
Parent terms: is a Osteoarthritis

Genes with this phenotype in their diseases (10):
- ACAN (aggrecan): short stature and advanced bone age, with or without early-onset osteoarthritis and/or osteochondritis dissecans (OMIM:165800, 1/8)
- COL11A2 (collagen type XI alpha 2 chain): otospondylomegaepiphyseal dysplasia, autosomal dominant (OMIM:184840); otospondylomegaepiphyseal dysplasia, autosomal recessive (OMIM:215150, 3/3)
- COL1A1 (collagen type I alpha 1 chain): Ehlers-Danlos syndrome, arthrochalasia type (OMIM:130060)
- DDRGK1 (DDRGK domain containing 1): Spondyloepimetaphyseal dysplasia, Shohat type (ORPHA:93352, frequent)
- FBN1 (fibrillin 1): Marfan syndrome (OMIM:154700)
- KIF22 (kinesin family member 22): Spondyloepimetaphyseal dysplasia with joint laxity, leptodactylic type (ORPHA:93360, frequent)
- MATN3 (matrilin 3): Multiple epiphyseal dysplasia type 5 (ORPHA:93311, frequent); multiple epiphyseal dysplasia type 5 (OMIM:607078)
- SLC26A2 (solute carrier family 26 member 2): Multiple epiphyseal dysplasia type 4 (ORPHA:93307, frequent)
- TRAPPC2 (trafficking protein particle complex subunit 2): Spondyloepiphyseal dysplasia tarda (ORPHA:93284, very frequent)
- TRPV4 (transient receptor potential cation channel subfamily V member 4): Spondylometaphyseal dysplasia, Kozlowski type (ORPHA:93314, frequent)
